Term: NARP syndrome
Species: Homo sapiens
Database: DISEASES (Jensen lab), knowledge channel; confidence from 1 to 5
Description: A mitochondrial metabolism disease characterized by developmental delay, retinitis pigmentosa, dementia, seizures, ataxia, proximal neurogenic muscle weakness, and sensory neuropathy that has material basis in heteroplasmic mutation in the mitochondrial gene MTATP6.
Identifier: DOID:0111273
Synonyms: neurogenic muscle weakness, ataxia, and retinitis pigmentosa; neurogenic muscle weakness-ataxia-retinitis pigmentosa syndrome; neuropathy, ataxia and retinitis pigmentosa; neuropathy, ataxia, retinitis pigmentosa syndrome
Parent terms: is a retinitis pigmentosa; is a mitochondrial myopathy

Genes annotated directly (1):
- MT-ATP6 (mitochondrially encoded ATP synthase 6): confidence 5, MedlinePlus
